immunodeficiency 35
Rattus norvegicus, Rat Genome Database disease ontology annotations

A primary immunodeficiency disease characterized by increased susceptibility to mycobacterial infection after BCG vaccination and impaired cellular responses to IL-12, IFN-alpha/beta, IL-23, and IL-10 that has material basis in homozygous or compound heterozygous mutation in the TYK2 gene on chromosome 19p13.2.

Identifier: DOID:0111989
Synonyms: autosomal recessive HIES with atypical mycobacteriosis; autosomal recessiv HIES with atypical mycobacteriosis; Hyper-IgE Syndrome with Atypical Mycobacteriosis, Autosomal Recessive; IMD35; susceptibility to infection due to TYK2 deficiency; TYK2 Deficiency
Parent terms: is a autosomal recessive disease; is a hyper IgE syndrome; is a primary immunodeficiency disease
Evidence codes: ISO sequence orthology

Genes annotated directly (1):
- Tyk2 (tyrosine kinase 2): ISO from CTD; ISO from OMIM; ISO from ClinVar PMID:14500783
